Organism: Homo sapiens
Source: miEAA, GO Annotations indirect mature

microRNAs (3):
hsa-miR-140-5p hsa-miR-484 hsa-miR-98-5p

microRNA set: negative regulation of adenosine receptor signaling pathway (GO:0060169)
